Organism: Mus musculus
Source: CellMarker 2.0
Tissue: Embryo
Condition: normal

Marker genes (1):
- Dlk1 (delta like non-canonical Notch ligand 1): experiment (PMID 20058200)

Cell type: Chondro progenitor cell, Embryo
Papers: Isolation and differentiation of chondrocytic cells derived from human embryonic stem cells using dlk1/FA1 as a novel surface marker. Stem cell reviews and reports 2010 (PMID 20058200)
